Kinase: PRKCG (protein kinase C gamma)
Species: Homo sapiens
Database: KEA3, HIPPIE library
Content: binding partners from HIPPIE

Interacting proteins (108):
ACTB, ACTG1, AFAP1, ANXA7, APP, ARAF, ARHGEF25, CASR, CD5, CDC42, CHAT, CRK, CTNNB1, CYTH2, DAB2, DVL2, EIF4E, EPHB1, EXOC5, F11R, FBXO7, GABRA1, GABRA4, GFAP, GJA1,
GJA3, GRIA4, GRIN1, GRIN2B, GRIN2D, GRK2, GRM5, GSK3A, HABP4, HSP90AA1, HSP90AB1, HSPA4, IBTK, IRS1, ITGB1, ITGB2, ITGB3, ITGB4, ITGB5, ITGB8, ITPR2, JAM3, LYN, MARK4, MRAS,
NFE2L2, NOXA1, NRGN, NUMB, OCLN, PA2G4, PARD3, PARD6A, PARD6B, PDLIM5, PEBP1, PICK1, PLA2G12A, PLA2G12B, PLA2G1B, PLA2G2D, PLA2G2E, PLA2G2F, PLA2G3, PLA2G4A, PLCB1, PLCB2, PLCB3, PLCB4, PLCD1,
PLCD3, PLCD4, PLCG2, PNMA1, POLR2L, PPP1R14A, PPP2R1B, PRKACB, PRKCA, PRKCG, PRKX, PTK2, PTK2B, PTPN1, RAF1, RANBP9, RGS2, RIGI, RRAS, RXRG, RYR1, SCN3A, SDC2, SRC, STXBP1,
TIAM1, TOP2A, TRIM5, UBE2T, VCAM1, VTN, YWHAB, YWHAG
